Organism: Homo sapiens
Source: DisGeNET, all sources
Class: Finding

Score 0.1 to 0.3 (8):
- CNGA3 (cyclic nucleotide gated channel subunit alpha 3)
- GNAT2 (G protein subunit alpha transducin 2)
- PDE6C (phosphodiesterase 6C)
- PDE6H (phosphodiesterase 6H)
- RPGR (retinitis pigmentosa GTPase regulator)
- PROM1 (prominin 1)
- ATF6 (activating transcription factor 6)
- CNGB3 (cyclic nucleotide gated channel subunit beta 3)

Disease: Granular macular appearance
UMLS: C4024799
